Gene list: PMC10037107-JEM 20221755 TableS7.docx-0-IL-4 STAT6 Targets In Unstim 1 STAT6
Species: Homo sapiens
Database: Enrichr library Rummagene transcription factors
Study: PMC10037107
Set type: gene sets mined from supplementary tables of open-access papers
Resource: https://rummagene.com/

Genes (28):
RPF2, TMED7, COX20, HINT3, SCOC, CD244, LYPLA1, SMIM26, CCNC, XIAP, BIRC8, UBE2B, MBNL1, DCK, TEX30, LZTFL1, TMED7-TICAM2, NDUFA5, TSNAX, CENPH, RFK, SGCB, IL4R, CBX3, MZT1,
SNX10, NDUFB5, DENR
